Organism: Mus musculus
Source: DIANA-TarBase v9

Targets supported by HITS-CLIP (9):
Macroh2a1, Bsg, Erbb3, Atp5if1, Smc1a, Sec24c, Aco1, Uri1, Cox8a

Targets supported by qCLASH (1):
Tmem38b

microRNA: mmu-miR-212-3p
